Disease: Alkuraya-Kucinskas syndrome
Species: Xenopus tropicalis
Database: Alliance of Genome Resources disease annotations
Description: A syndrome characterized by arthrogryposis, cerebral parenchymal underdevelopment, clubfoot, and global developmental delay with severe cases being incompatible with life that has material basis in homozygous or compound heterozygous mutation in the KIAA1109 gene on chromosome 4q27.
Identifier: DOID:0111555
Synonyms: ALKKUCS
Parent terms: is a autosomal recessive disease; is a syndrome; is a Neurodevelopmental Disorders
Evidence codes: IEA electronic annotation

Associated genes (3):
- LOC100498023 (transmembrane protein KIAA1109-like): implicated via orthology, IEA based on BLTP1 (Hsa)
- LOC101734304 (transmembrane protein KIAA1109-like): implicated via orthology, IEA based on BLTP1 (Hsa)
- bltp1 (bridge-like lipid transfer protein family member 1): implicated via orthology, IEA based on BLTP1 (Hsa), bltp1 (Dre)
